hematopoietic or lymphoid organ development
Homo sapiens, Harmonizome dataset GO Biological Process Annotations

The process whose specific outcome is the progression of any organ involved in hematopoiesis (also known as hemopoiesis) or lymphoid cell activation over time, from its formation to the mature structure. Such development includes differentiation of resident cell types (stromal cells) and of migratory cell types dependent on the unique microenvironment afforded by the organ for their proper differentiation. (Gene Ontology, GO_0048534)

Link: http://amigo.geneontology.org/amigo/term/GO:0048534
Set type: biological process
Association: gene-biological process associations from curated gene annotations
Measurement: association by literature curation

Genes (179):
ABL1, ADA, ADAM17, ADAR, ADD2, AHSP, ANGPT1, APC, ASH2L, BARX1, BCL11B, BCL2, BCL2L11, BCL3, BRCA2, CACNB4, CARMIL2, CBFB, CCNB2, CD164, CD248, CD34, CDK13, CDKN2B, CIAPIN1,
CITED2, CNN2, CRIP2, CRKL, CSF1, CSF1R, CTC1, CTNNB1, CUL4A, CXCL13, CXCR5, DDIAS, DICER1, DLL1, EBP, EPB42, EPHB3, ERCC1, FADD, FAS, FGF10, FGF3, FLCN, FLT3, FLT3LG,
FLVCR1, FOXE1, FOXN1, GATA1, GATA2, GATA3, GFI1B, GLRX5, HAND2, HES1, HIF1A, HIPK1, HOXA3, HOXA9, HOXB3, HOXB4, ID2, IFI16, IKZF1, IL10, IL15, IL3, IL7R, JAG1, JARID2,
KAT6A, KDR, KIRREL3, KIT, KITLG, KLF1, KLF4, KMT2A, L3MBTL1, LCK, LMO2, LMO4, LRP5, LRRC17, LTA, LTB, LYL1, MAFB, MED1, MEIS1, MELK, MEN1, MFAP5, MKNK2, MYB,
MYO1E, NFKB2, NKX2-3, NKX2-5, NKX3-2, NOTCH2, NOTCH4, ONECUT1, PAX1, PBX1, PCID2, PDGFB, PGM3, PICALM, PITX2, POFUT3, PPP2R3C, PSEN1, PSEN2, PTPRC, RAG1, RBM15, RC3H1, RC3H2, RIPK3,
ROGDI, RORC, RPA1, RTKN2, RUNX1, RUNX2, RUNX3, SAMD9L, SBDS, SGPL1, SH2B3, SHH, SIX1, SIX4, SLC46A2, SOD1, SOD2, SP1, SP3, SPNS2, SPTA1, SPTB, STAT5A, STAT5B, STK3,
STK4, TACC3, TAFAZZIN, TAL1, TBX1, TCF21, TCF3, TEK, TET2, TGFB1, TGFB2, TGFBR1, TGFBR2, TGFBR3, THOC5, TIPARP, TLX1, TNFRSF11A, TNRC6C, TPO, TWSG1, TYR, WNT3A, ZBTB1, ZBTB16,
ZBTB32, ZFP36L2, ZFPM1, ZNF160
